Organism: Candidozyma auris
Source: Gene Ontology annotations
Aspect: biological process
Evidence codes: IEA electronic annotation

Genes annotated directly (2):
- B9J08_001495: acts upstream of or within, IEA
- B9J08_003154: acts upstream of or within, IEA

Further genes annotated to more specific terms (1):
B9J08_002044

GO term: tRNA 3'-end processing
The process in which the 3' end of a pre-tRNA molecule is converted to that of a mature tRNA.
Identifier: GO:0042780
Synonyms: tRNA 3' processing
Parent terms: is a tRNA processing; is a RNA 3'-end processing
Child terms with annotated genes: mitochondrial tRNA 3'-end processing (1)
